PE(P-18:1(11Z)/20:2(11Z,14Z))
Homo sapiens, Harmonizome dataset HMDB Metabolites of Enzymes

Link: http://www.hmdb.ca/metabolites/HMDB11415
Set type: metabolite
Association: protein-metabolite associations by manual literature curation
Measurement: association by literature curation

Genes (30):
- ATP8A1 (ATPase phospholipid transporting 8A1)
- ATP9A (ATPase phospholipid transporting 9A)
- ATP8B3 (ATPase phospholipid transporting 8B3)
- ATP8B1 (ATPase phospholipid transporting 8B1)
- ATP8A2 (ATPase phospholipid transporting 8A2)
- NAPEPLD (N-acyl phosphatidylethanolamine phospholipase D)
- PLD4 (phospholipase D family member 4)
- PLSCR2 (phospholipid scramblase 2)
- PISD (phosphatidylserine decarboxylase)
- ATP10D (ATPase phospholipid transporting 10D (putative))
- PEBP4 (phosphatidylethanolamine binding protein 4)
- CEPT1 (choline/ethanolamine phosphotransferase 1)
- ATP10A (ATPase phospholipid transporting 10A (putative))
- ATP10B (ATPase phospholipid transporting 10B (putative))
- ATP8B2 (ATPase phospholipid transporting 8B2)
- PEBP1 (phosphatidylethanolamine binding protein 1)
- PLD3 (phospholipase D family member 3)
- ATP11B (ATPase phospholipid transporting 11B (putative))
- PLD1 (phospholipase D1)
- ABHD4 (abhydrolase domain containing 4, N-acyl phospholipase B)
- ATP8B4 (ATPase phospholipid transporting 8B4 (putative))
- PLSCR5 (phospholipid scramblase family member 5)
- PLD2 (phospholipase D2)
- PLTP (phospholipid transfer protein)
- SELENOI (selenoprotein I)
- PLSCR4 (phospholipid scramblase 4)
- PLSCR3 (phospholipid scramblase 3)
- ATP11C (ATPase phospholipid transporting 11C (ATP11C blood group))
- PLSCR1 (phospholipid scramblase 1)
- ATP11A (ATPase phospholipid transporting 11A)
